Organism: Saccharomyces cerevisiae S288C
Source: Alliance of Genome Resources disease annotations
Evidence codes: IEA electronic annotation

Associated genes (3):
- SCO1 (Cu-binding protein SCO1): marker via orthology, IEA based on Tymp (Rno)
- NMA111 (Nma111p): implicated via orthology, IEA based on HTRA1 (Hsa)
- SCO2 (putative thioredoxin peroxidase SCO2): marker via orthology, IEA based on Tymp (Rno)

Further genes annotated to more specific terms (2):
- CAR2 (ornithine-oxo-acid transaminase)
- MRS6 (GTPase-activating protein MRS6)

Disease: choroid disease
An uveal disease that is located in the choroid.
Identifier: DOID:1417
Synonyms: choroidal disease; choroid diseases
Parent terms: is a uveal disease
Child terms with annotated genes: gyrate atrophy (1); Choroideremia (1)
